Compound: AZD-6482
Species: Homo sapiens
Database: Probes & Drugs

Targets (21):
- PI4KB (phosphatidylinositol 4-kinase beta): biochemical pActivity 8.0
- CSK (C-terminal Src kinase): biochemical pActivity 4.05
- PIK3R1 (phosphoinositide-3-kinase regulatory subunit 1): inhibitor; drug target
- AURKB (aurora kinase B): biochemical pActivity 4.55
- PIK3CG (phosphatidylinositol-4,5-bisphosphate 3-kinase catalytic subunit gamma): inhibitor; biochemical pActivity 5.96
- PRKDC (protein kinase, DNA-activated, catalytic subunit): biochemical pActivity 6.38
- DDX6 (DEAD-box helicase 6): biochemical pActivity 5.39
- PIK3CB (phosphatidylinositol-4,5-bisphosphate 3-kinase catalytic subunit beta): inhibitor, modulator; biochemical pActivity 8.0; cellular pActivity 6.62
- HDAC6 (histone deacetylase 6): biochemical pActivity 5.97
- PIK3R3 (phosphoinositide-3-kinase regulatory subunit 3): inhibitor; drug target
- PLK1 (polo like kinase 1): biochemical pActivity 4.08
- PDE4C (phosphodiesterase 4C): biochemical pActivity 4.77
- PIK3R2 (phosphoinositide-3-kinase regulatory subunit 2): inhibitor; drug target
- MTOR (mechanistic target of rapamycin kinase): biochemical pActivity 5.1
- PIK3CD (phosphatidylinositol-4,5-bisphosphate 3-kinase catalytic subunit delta): inhibitor; biochemical pActivity 7.1; cellular pActivity 6.8
- PDE4B (phosphodiesterase 4B): biochemical pActivity 4.77
- PDE4A (phosphodiesterase 4A): biochemical pActivity 4.77
- PIK3R5 (phosphoinositide-3-kinase regulatory subunit 5): inhibitor; drug target
- SRC (SRC proto-oncogene, non-receptor tyrosine kinase): biochemical pActivity 4.43
- PDE4D (phosphodiesterase 4D): biochemical pActivity 4.77
- PIK3CA (phosphatidylinositol-4,5-bisphosphate 3-kinase catalytic subunit alpha): inhibitor; biochemical pActivity 6.06; cellular pActivity 6.06
